Organism: Mus musculus
Source: miEAA, NPInter mature

microRNAs (17):
mmu-miR-186-5p, mmu-miR-344d-3p, mmu-miR-22-3p, mmu-miR-361-5p, mmu-miR-410-3p, mmu-miR-499-5p, mmu-miR-299a-5p, mmu-miR-205-5p, mmu-miR-1193-3p, mmu-miR-370-3p, mmu-miR-340-5p, mmu-miR-344e-3p, mmu-miR-292a-5p, mmu-miR-142a-3p, mmu-miR-290a-5p, mmu-miR-293-5p, mmu-miR-299b-3p

microRNA set: NONMMUG016673
